Neuroblastoma
Homo sapiens, Enrichr library PhenGenI Association 2021

Set type: genes mapped to variants associated with a trait
Resource: https://www.ncbi.nlm.nih.gov/gap/phegeni

Genes (282):
MIR614, LINC00159, BARD1, ADAMTS1, MAFB, PCAT18, ABCA12, GPRC5D, RPS26P32, PRDM5, HNRNPA1P57, LOC101928306, LINC00882, NXPH2, SLC8A1, SNX32, RXRA, RNU6-63P, EMP2, GBE1, MAMDC2, HACE1, DDAH1, ADGRB3, CYYR1,
HSPE1P1, HIGD1AP2, IL6, ZPLD1, ARF4P4, AHCYP5, NRSN1, RNU6ATAC, SACK1B, KRAS, MICB, MSR1, NR5A2, DUSP12, MIR921, POM121L12, LOC101928704, SCP2D1, SLC25A19, TIAM1, LOC101927967, LOC101927998, MTERF1, RPL9P19, TMEM256-PLSCR3,
MIR4681, SEC11B, OR4A42P, AIP, HUNK, HNRNPA3P8, CEP112, SNF8, CICP17, MMAB, ACTBL2, SPTSSA, NXPH1, UGT1A7, LINC01020, UGT1A6, ARHGAP26, MICA, OR4A41P, CBLN4, TBX5, NIPA2P1, CIAPIN1P, TOX, MIR3936HG,
SKIC2, JPH2, LOC100996447, ZNF815P, TMCO5B, LINC00616, PLSCR3, TRD-GTC2-10, SLC67A1-AS, CALCOCO2, HNRNPKP2, MIR146A, KIRREL1, SLC24A3, PTPN3, CABP4, UBE3B, CNTN6, CHRNA7, SDK1, SPHKAP, DGKI, LINC00523, HCG26, TCF12,
P2RY2, LOC401312, UGT1A10, MIR548F2, MIR6720, DCDC1, HSPA13, GRB2, TRQ-CTG1-4, LMO1, PLXNA2, IRX6, NDST3, ZRANB3, IKZF1, STK17B, OVOL1-AS1, TTLL6, RIC3, PPP2R5A, HNRNPA1P20, IRX5, GLCCI1, LINC01479, FLJ31662,
GSTP1, RPSAP32, LDHAP1, KCTD10, SGCG, RNA5SP489, KCNK10, EGLN3, TRS-TGA4-1, MIR6874, UGT1A8, PCED1CP, LNX2, MED13L, RYR3, STK4, DLGAP1, LILRP2, PNLIP, CXCR4, RNA5SP487, IRX1, DARS1, NOAZFP, LOC100507600,
HECW2, R3HDM1, HNRNPA1P4, MORC3, TOX2, CPZ, RPL23AP46, HNRNPA1P47, DDX4, MRPS21P2, P2RY12, NT5C3AP1, XPO4, ATP10B, LRFN5, SLC22A4, NUP153, EPHA3, TDRP, PROS2P, FCRLA, PTPRM, MED12L, FLRT2, EHBP1,
RBMS3-AS2, NPM1P28, RGS10, NBAT1, ST6GALNAC5, LINC01115, RPSAP35, LOC100130264, LINC00326, RALYL, LRRTM4, HSD17B12, ERICH1, RSRC1, ASS1P14, IRF4, DNM1P31, FBXO33, MIR3122, LRRC30, RPS26P13, LINC01266, MIR5100, CYTL1, ZNF848P,
UBBP1, ABCC13, FCRLB, FGFR3P3, DNAH7, RNA5SP337, LOC285768, AXIN2, SLC39A10, DRD1, RPRD2, ANO5, RPL23AP69, VN2R20P, ELF2P2, SH3YL1, UBE2WP1, LOC101928103, TGFBR2, KIAA2013, LRRC69, C1orf94, TRMT112P7, KCNQ1DN, MTMR6,
RPL15P22, MICU3, MSRA, DEPDC1P1, NKAIN3, EXT1, LMBRD1, HKDC1, BMS1, CABP2, MN1, LRP1B, CASC20, UGT1A9, RPL32P19, GAPDHP68, PGAM1P1, LINC00423, ALDH1A1, MIR6752, TPI1P1, ATF6, RPL39P27, RAPGEF5, SLC38A9,
CASC15, IL15, PCDH18, FMO7P, LINC00670, HIGD1AP18, LINC01060, CDKN1C, MSX1, RP9P, STIM2, LOC283575, PKIA, HNRNPH1P3, LILRP1, SNTG2, LCT, LIN28B, NFKBIZ, GALC, JARID2, TRS-AGA2-4, SFTA3, SUCLA2P2, PEX14,
MIR744, TEKT5, ANK2, MVK, PDS5B, FAM114A1, RPL35AP27
